Organism: Escherichia coli K-12
Source: Gene Ontology annotations
Aspect: molecular function
Evidence codes: EXP inferred from experiment; IBA biological aspect of ancestor; IDA direct assay; IEA electronic annotation; ISS sequence or structural similarity

Genes annotated directly (2):
- rfbB: enables, IDA PMID:4307450; IEA; ISS; IBA
- rffG: enables, IDA PMID:11076501; EXP PMID:11380254; EXP PMID:11601973; IDA PMID:7559340; 2 more

GO term: dTDP-glucose 4,6-dehydratase activity
Catalysis of the reaction: dTDP-glucose = dTDP-4-dehydro-6-deoxy-alpha-D-glucose + H2O.
Identifier: GO:0008460
Parent terms: is a hydro-lyase activity
